# multiple spine synapse organization, single dendrite

Organism: Macaca mulatta
Source: Gene Ontology annotations
Aspect: biological process
Evidence codes: IEA electronic annotation

A process that is carried out at the cellular level which results in the assembly, arrangement of constituent parts, or disassembly of a synapse between a multiple synapse bouton and a single dendrite.

Genes annotated directly (1):
- CX3CR1 (C-X3-C motif chemokine receptor 1): involved in, IEA

Identifier: GO:0150090
Parent terms: is a multiple spine synapse organization
